X-linked hereditary sensory and autonomic neuropathy with hearing loss
Homo sapiens, GenCC gene-disease validity submissions

Identifier: MONDO:0010378

Genes (1):
- AIFM1 (apoptosis inducing factor mitochondria associated 1): definitive (x-linked, ClinGen) PMID:20362274 PMID:23217327; strong (x-linked, Labcorp Genetics (formerly Invitae)) PMID:25986071; supportive (x-linked, Orphanet) PMID:25986071; strong (x-linked, PanelApp Australia) PMID:3856385
